Gene group: MicroRNA MIR450 family (MIR450)
Species: Homo sapiens
Database: HGNC gene groups
Description: References: PMID:27246609.
Identifier: HGNC group 1789
Parent terms: subgroup of MicroRNAs (MIR)

Members (3):
- MIR450A1 (microRNA 450a-1)
- MIR450B (microRNA 450b)
- MIR450A2 (microRNA 450a-2)
